microRNA: hsa-miR-654-3p
Species: Homo sapiens
Database: ENCORI (starBase), predicted sites supported by Argonaute CLIP-seq

Targets (1050):
ABCC4, ABCE1, ABL1, ABT1, AC005324.3, AC008575.1, AC015813.2, AC021087.5, AC068547.1, AC093884.1, AC106886.5, AC132217.2, AC244197.3, ACO2, ACTN4, ACVR1, ADAM10, ADARB1, ADD1, ADGRA2, ADGRF5, ADGRG6, ADH5, ADIPOR2, AEBP2,
AFAP1, AFF4, AFP, AFTPH, AGO1, AGO4, AGPAT3, AGPAT5, AK3, AK4, AKAP11, AL135905.2, AL358472.7, ALCAM, AMOTL2, ANAPC16, ANKFY1, ANKRD49, ANKRD50, ANP32E, ANTXR1, AP1G1, AP1S3, AP3D1, APC,
API5, APMAP, AQP4, AR, ARCN1, AREL1, ARF4, ARFGEF3, ARHGEF12, ARID4A, ARID4B, ARL5A, ARL5B, ARL6IP5, ARL8B, ARNT, ARNT2, ARPC5L, ARPP19, ARRDC3, ARSD, ASH1L, ATAD1, ATG14, ATG2B,
ATP11A, ATP1A2, ATP2A2, ATP2B2, ATP5IF1, ATP6V1A, ATP6V1C1, ATP8A1, ATP8B1, ATRN, B4GALT5, B4GALT6, BAZ2B, BCAP29, BCAT1, BCL7B, BCL9, BCLAF1, BEND4, BEND6, BHLHE41, BICD2, BLTP2, BMP2, BNIP3L,
BRK1, BROX, BTAF1, BTBD6, BTD, BTF3L4, BTG1, C18orf32, C1QBP, CALM1, CALU, CAMTA1, CAND1, CANX, CASP2, CASP3, CAV1, CAV2, CBFB, CBR4, CBX5, CCBE1, CCDC6, CCDC71L, CCNC,
CCND1, CCNE2, CCNG2, CCNT2, CD109, CD164, CD302, CD46, CD59, CDC42, CDC42BPB, CDC50A, CDCA7, CDCA7L, CDH5, CDK17, CDKN1A, CDS2, CDYL, CELF2, CELSR1, CELSR2, CEP135, CEP350, CEP76,
CEP97, CERK, CHAMP1, CHCHD3, CHD2, CHD4, CHD6, CHD7, CHGB, CHKB-CPT1B, CHL1, CHMP1A, CHMP3, CHST15, CHST3, CIPC, CISH, CLCN3, CLDN11, CLIC4, CLIP1, CLN8, CLPB, CLPTM1L, CLTC,
CMAS, CMIP, COG3, COL12A1, COL15A1, COL8A1, COLEC12, COPA, CPEB3, CPEB4, CPOX, CPSF7, CPT1B, CPTP, CREB3L2, CREBL2, CRYBG1, CSRNP3, CTDNEP1, CTDSPL2, CTR9, CXADR, CXCL11, CXCL5, CYB561,
CYB561A3, CYB5B, CYB5R3, CYP1B1, DAZAP2, DBNDD1, DBNL, DBR1, DCK, DCLRE1C, DCP2, DDAH1, DDHD1, DDX42, DDX55, DENND5A, DENR, DHCR24, DHX33, DICER1, DIP2B, DIPK1A, DIPK1B, DIPK2A, DIRAS1,
DIS3, DMTF1, DNAJC24, DPF2, DPY19L1, DPYSL2, DR1, DST, DSTYK, DUS4L-BCAP29, DUSP1, DUSP3, E2F3, EDEM1, EDEM3, EEA1, EFR3A, EGLN3, EGR3, EID1, EIF1, EIF3F, EIF4H, EIF5, ELAVL2,
ELK4, ELOF1, EMC1, EMP1, ENAH, ENGASE, EP400, EPB41, EPB41L4B, EPHA4, EPM2AIP1, ERBB3, ERGIC1, ERGIC2, ERLEC1, ESR1, ESRP2, ETNK1, ETS1, ETS2, ETV3, EVI5, EXOC2, EXOC5, EZR,
FADS1, FAM114A1, FAM120AOS, FAM168B, FAM199X, FAM20B, FAM43A, FAM53C, FAM89A, FAR1, FAXC, FBLIM1, FBXL20, FBXO22, FBXO28, FCF1, FCHO2, FEM1B, FGA, FGF12, FGF5, FGFRL1, FKBP10, FKBP1A, FKBP5,
FNBP1L, FNIP2, FOXA1, FOXK1, FOXN3, FOXO1, FOXO3, FOXP1, FOXQ1, FREM2, FRMD4A, FUT8, FUT9, FUZ, FXR1, FYTTD1, FZD6, GABARAPL1, GABPB1, GABRA1, GALNT1, GALNT10, GALNT2, GASK1B, GCA,
GDE1, GIMAP6, GINS1, GIT1, GJA1, GJC1, GLI3, GLUD1, GLUL, GMFB, GNAI3, GNG12, GNG4, GNS, GOLGA4, GOLIM4, GOLM2, GOLT1B, GRAMD2B, GRHL2, GRPEL1, GRPEL2, GSPT1, GTF2B, GXYLT1,
GXYLT2, H2AZ1, H2AZ2, HACE1, HADH, HAS2, HAUS6, HDAC7, HDGF, HEG1, HELZ, HERPUD1, HHIP, HIF1AN, HINT1, HLTF, HMG20A, HNRNPA2B1, HNRNPH1, HNRNPL, HNRNPU, HOXA10, HOXA13, HOXB9, HOXD13,
HPS3, HPS4, HRH1, HTRA1, HTT, HYCC2, IBA57, IBTK, ICAM1, ICMT, ID1, IDS, IFRD2, IGF1R, IGF2, IGFBP3, IGFBP4, IGFBP5, ILF2, ILF3, ING3, INO80D, INTS6L, IPO5, IPPK,
IRAK1, IRF2BP2, IRF2BPL, ITCH, ITFG2, ITGA2, ITGA5, ITGA6, ITGAV, ITGB1, JAZF1, JCAD, KARS1, KATNAL1, KCTD12, KDELR2, KDM4A, KDM5B, KDR, KIAA1549, KIF11, KIF1B, KIF2A, KIF3B, KIF3C,
KIFBP, KITLG, KLF6, KLHL18, KLHL28, KMT2A, KMT2C, KPNA6, LAMP2, LANCL1, LAPTM4B, LARP1, LARP4B, LATS2, LCOR, LDB1, LDLRAD3, LEPROTL1, LIFR, LIN28B, LITAF, LPCAT1, LPP, LRRC58, LSS,
LTBP1, LTO1, LUC7L3, LUM, MACF1, MAFG, MALT1, MAML1, MANEA, MAP3K2, MAP3K20, MAP4K3, MAP7D1, MAP9, MAPK1, MAPK10, MAPK6, MAPK9, MAPKAPK2, MAPKAPK5, MAU2, MBNL1, MBNL3, MCC, MCFD2,
MCL1, MEIS1, MET, METAP1, MGAT4A, MIB1, MIER1, MIMS2, MKI67, MKLN1, MKRN1, MLEC, MLLT1, MLXIP, MMP1, MMP16, MMRN2, MNT, MPHOSPH9, MPZL1, MRAS, MRC2, MRPL19, MRPL20, MRPL44,
MRRF, MRTFB, MSANTD4, MSL2, MTAP, MTCL2, MTHFD2, MTM1, MTMR6, MTPN, MTR, MTTP, MYB, MYBL1, MYEF2, MYEOV, MYH10, MYLIP, NAA15, NAA20, NAA50, NABP1, NADK2, NBPF15, NBPF9,
NCALD, NCEH1, NCKAP1, NCOA1, NCOA3, NCR3LG1, NDFIP2, NEBL, NEMP1, NF2, NFIB, NFYB, NIN, NIP7, NIPA1, NIPSNAP1, NOL11, NONO, NOTCH2, NPEPL1, NPM1, NPTX1, NPTXR, NR1D2, NR2C2,
NR2F2, NR5A2, NRN1, NRP1, NRXN1, NT5E, NTM, NUMB, NUP107, NUP160, NUTF2, OAS2, OAS3, OLFM1, ONECUT2, OPCML, ORAI2, ORC2, OSBPL8, OSMR, OSTC, OTUB1, OTUD4, P3H2, PACS1,
PAFAH1B1, PAICS, PALLD, PAQR3, PBRM1, PCDH17, PCDHGC5, PCF11, PCMTD2, PDCD6, PDCD6IP, PDE4B, PDGFC, PDIK1L, PDLIM3, PDLIM5, PDP1, PDPK1, PDPN, PDPR, PEG10, PELI1, PGAM1, PGK1, PHACTR4,
PHC3, PHF3, PHLDA1, PICALM, PIK3R3, PIKFYVE, PIM2, PINK1, PIP4K2A, PISD, PITPNB, PKD2, PKN2, PLAT, PLCXD3, PLEKHB1, PLEKHH1, PLK4, PLXNA2, PMEPA1, PNPO, PNRC2, POGK, POLDIP3, POLR1F,
POP5, POU2AF1, POU2F1, PPAT, PPIP5K2, PPM1B, PPM1L, PPP1CB, PPP1R14C, PPP2R1B, PPP6R3, PREPL, PRKAA1, PRKAB2, PRKAR1A, PRKAR2A, PRKCD, PROX1, PRRG4, PSAP, PSMD10, PSME3, PSME4, PTAR1, PTBP3,
PTP4A1, PTPN11, PTPN12, PTPN13, PTPRE, PTX3, PUDP, PUM2, PUS7L, QKI, RAB10, RAB11FIP1, RAB22A, RAB2A, RAB3C, RAB8B, RABGAP1, RAD21, RAF1, RAI14, RALBP1, RALGAPB, RAP1A, RAP1GDS1, RAP2A,
RAPGEF1, RAPGEF2, RAPGEF5, RAPH1, RASAL2, RASD2, RASSF2, RBFOX2, RBM12B, RBM33, RBM47, RBM8A, RC3H2, RCN1, RCOR1, RDX, REPS2, RERE, REV3L, RFFL, RFX7, RGMB, RHOB, RHOBTB3, RHOT1,
RICTOR, RIT1, RMI2, RNASEH2A, RND3, RNF103, RNF111, RNF152, RNF213, RNF216, RNF220, RNF38, ROCK2, ROR1, RORA, RPL17-C18orf32, RPL37A, RPRD1A, RRP36, RSAD1, RSL24D1, RUNDC1, RWDD3, S1PR3, SALL1,
SAMD8, SAR1A, SAR1B, SASH1, SCAF8, SCAMP3, SCD, SCD5, SCML1, SCML2, SCOC, SDC4, SDF2, SEC31A, SEC61A1, SEC62, SECISBP2L, SEL1L, SELENON, SELENOT, SEMA3C, SENP2, SENP3, SEPSECS, SEPTIN11,
SEPTIN2, SERINC1, SERP1, SESN1, SF1, SGPP1, SGTB, SH2B3, SH3BP4, SHANK3, SHISA5, SIPA1L2, SIT1, SLAMF7, SLC12A2, SLC16A1, SLC16A6, SLC19A2, SLC20A2, SLC25A12, SLC2A1, SLC30A7, SLC35A4, SLC35B4, SLC35D2,
SLC35F6, SLC37A1, SLC38A1, SLC38A2, SLC38A7, SLC39A1, SLC39A10, SLC39A14, SLC4A10, SLC5A3, SLC6A6, SLC7A11, SMAD5, SMARCA5, SMARCD2, SMC1A, SMCR8, SMG1, SMG9, SMURF1, SNRPA, SNTB2, SNX10, SNX27, SON,
SORBS1, SOWAHC, SOX12, SOX5, SOX9, SP1, SPARC, SPIN1, SPIN4, SPINK6, SPOCK3, SPPL3, SPRTN, SPRYD7, SPTBN1, SPTLC2, SQLE, SRC, SRCAP, SREBF2, SREK1, SREK1IP1, SRP14, SRP19, SRP72,
SRPK1, SRSF1, SSH2, ST13, STAG2, STARD4, STAT2, STC1, STC2, STEAP1B, STK17B, STK24, STK38L, STK4, STK40, STOM, STRBP, STYX, SUCO, SUPT16H, SUPT7L, SUSD1, SUV39H2, SVIP, SYNJ1,
SYNJ2, SYTL2, TACSTD2, TAF5, TAF5L, TAF6, TANC2, TANK, TAOK1, TBC1D14, TBL1X, TBPL1, TBX15, TCAF1, TCF4, TCP1, TDP1, TEAD1, TEPSIN, TFDP1, TFPI, TGOLN2, THSD4, THSD8, THUMPD1,
TIAL1, TIMM13, TIMM17A, TIMP2, TJP1, TLCD4-RWDD3, TLNRD1, TM4SF18, TMED3, TMEM106B, TMEM131, TMEM138, TMEM243, TMEM245, TMEM248, TMEM263, TMEM41B, TMEM47, TMEM59, TMEM64, TMOD3, TMPO, TMTC1, TMX3, TNFRSF10B,
TNFSF11, TNIK, TNKS, TNRC6B, TNRC6C, TNS1, TOB1, TOM1L2, TOP1, TOP2A, TOP3B, TP53INP1, TPD52, TRAPPC8, TRIB1, TRIM33, TRIO, TRIP12, TRRAP, TSHZ1, TSLIG1, TSPAN1, TSPAN14, TSPAN9, TSPYL1,
TTBK2, TTC14, TTC19, TTC28, TTL, TUB, TULP3, TXN, TXNRD1, UBA6, UBE2B, UBE2D1, UBE2J1, UBE2R2, UBFD1, UBN2, UBP1, UBR5, UBTF, UCK1, UFM1, UNC13A, USF3, USP13, USP25,
USP38, USP42, USP53, USP7, USP9X, UTP25, UTRN, UVRAG, UXT, VANGL1, VANGL2, VBP1, VCL, VDR, VEGFA, VGLL3, VOPP1, VPS26A, VPS36, VPS37B, VPS4B, VPS72, VTA1, WAC, WASHC4,
WASL, WBP1L, WDFY3, WDR26, WDR35, WDR82, WDR89, WEE1, WIPF2, WNT5A, WWC2, XBP1, XPO4, YIPF6, YOD1, YTHDF2, YWHAB, YWHAG, ZBED10P, ZBTB10, ZBTB33, ZBTB38, ZBTB41, ZBTB5, ZC3H12C,
ZCCHC10, ZCCHC14, ZDHHC7, ZER1, ZFAND5, ZFP36L1, ZFP91, ZFX, ZKSCAN1, ZMIZ1, ZNF100, ZNF12, ZNF138, ZNF160, ZNF217, ZNF264, ZNF266, ZNF280C, ZNF281, ZNF286A, ZNF329, ZNF365, ZNF395, ZNF445, ZNF460,
ZNF512, ZNF525, ZNF529, ZNF621, ZNF638, ZNF655, ZNF664, ZNF680, ZNF708, ZNF714, ZNF721, ZNF737, ZNF765, ZNF766, ZNF770, ZNF776, ZNF792, ZNF91, ZNF92, ZNFX1, ZRANB2, ZSCAN18, ZWINT, ZXDB, ZZEF1
